# Microphthalmia and mental deficiency

Organism: Homo sapiens
Source: DisGeNET, all sources
Class: Disease or Syndrome

Score below 0.1, mostly text-mined (9):
TENM3, FAT1, HMGB3, OTX2, SOX2, TENM1, RAX, C12orf57, VSX2

UMLS: C2931500
